GO term: homocysteine metabolic process
Species: Dictyostelium discoideum
Database: Gene Ontology annotations
Description: The chemical reactions and pathways involving homocysteine, the amino acid alpha-amino-gamma-mercaptobutanoic acid. Homocysteine is an important intermediate in the metabolic reactions of its S-methyl derivative, methionine.
Identifier: GO:0050667
Synonyms: Hcy metabolic process; Hcy metabolism; homocysteine metabolism
Parent terms: is a sulfur amino acid metabolic process; is a non-proteinogenic amino acid metabolic process
Child terms with annotated genes: transsulfuration (2); L-methionine cycle (5); L-homocysteine biosynthetic process (1)
Aspect: biological process
Evidence codes: IBA biological aspect of ancestor

Genes annotated directly (2):
- DDB_G0267824 (hypothetical protein): involved in, IBA
- DDB_G0286763 (hypothetical protein): involved in, IBA

Further genes annotated to more specific terms (7):
- DDB_G0268036 (2,3-diketo-5-methylthio-1-phosphopentane enolase)
- DDB_G0284915 (class II aldolase/adducin, N-terminal domain-containing protein)
- sahA (AdoHyc hydrolase)
- cysA (cystathionine gamma-lyase)
- DDB_G0283309 (translation initiation factor eIF-2B alpha subunit)
- DDB_G0282867 (hypothetical protein)
- adi1 (ARD/ARD' family protein)
